Organism: Homo sapiens
Source: Rat Genome Database disease ontology annotations
Evidence codes: IAGP association of genotype and phenotype

Genes annotated directly (1):
- FHOD3 (formin homology 2 domain containing 3): IAGP from ClinVar; IAGP from OMIM; IAGP from ClinVar PMID:24088304; 1 more

Disease: hypertrophic cardiomyopathy 28
A familial hypertrophic cardiomyopathy characterized by  asymmetric septal hypertrophy, atrial fibrillation and nonsustained ventricular tachycardia, and risk of sudden death and that has material basis in  heterozygous mutation in the FHOD3 gene on chromosome 18q12.2.
Identifier: DOID:0061405
Synonyms: CMH28; familial hypertrophic cardiomyopathy 28
Parent terms: is a autosomal dominant disease; is a familial hypertrophic cardiomyopathy
